Organism: Homo sapiens
Source: ChEA3 tissue library, pancreas
Content: genes co-expressed with the factor in samples of this tissue

Co-expressed genes (300):
EP300, KMT2A, CHD2, RBBP6, PRRC2C, KMT2C, PRDM2, ANKHD1, GATAD2B, ATXN7, ASH1L, SETD2, PHF21A, TAC4, RP11-274B21.1, YLPM1, POU2F1, USF3, KANSL1, JMJD1C, ETV6, SMG1, NPIPB4, HIVEP1, AAK1,
NIPBL, NPM1P30, MASP2, BRD4, NUP214, RP11-927P21.12, AC004893.10, BPTF, KMT2E, KLF7, REV3L, GPATCH8, RPRD2, OLA1P1, BTBD18, MFSD1P1, AC009060.1, RBM25, PSMD10P1, ASB15, ZNF292, TRIM33, SPRED3, VPS13B, NUTM2HP,
SRRM1, RP11-82O19.2, LINC01347, AC004824.1, AC004824.2, CTD-2339M3.1, FCF1P4, RP11-382B18.5, SCAF4, COX6CP13, MTND2P2, RP11-697H9.5, AL023875.1, BRD10, ZNF746, SUMO2P8, MTCYBP3, RP11-392A14.9, BRD7P4, SETD5, CLIP1, DNAJC19P5, RP11-17P16.2, RP11-382A20.1, UBE2V1P1,
NCOA6, MTND5P26, PPP1R13B, RP11-332O19.2, AC131056.6, RP11-328C8.2, RP11-571F15.2, ZC3H6, MTND5P2, NPIPB6, LRRC37A3, RP11-289A15.1, PHF12, RP11-359I18.1, REL, ZNF827, RP11-537I16.2, RP11-384K6.6, LRRFIP1, TPM3P1, IKZF4, DMTF1, INO80D, PER2, DAO,
RP11-382D8.3, IDI2, OCLM, RFX7, PSMD8P1, NFAT5, RP11-182I10.1, RLIMP1, ANKRD17, EEF1B2P7, RPL12P20, MIDEAS, SLC24A1, AC069063.2, RP3-425C14.6, NECTIN4-AS1, NIFKP8, ATP9B, RP11-1113L8.6, RP11-573M3.3, ITSN2, BRCC3P1, AIG1P1, MTND5P14, MTND4P10,
MTCO3P17, RP11-548H18.2, RP11-347C12.1, CLIP3, KMT2D, BAZ2B, AC012513.4, NANOGP5, CTD-2062A1.2, HMGN1P2, OR4A14P, MTCO2P11, KCTD9P5, MTND1P11, KB-1907C4.2, CIR1P2, IQCN, KCNJ9, FNBP4, PHACTR4, AC090154.1, RPL23AP34, CACNA1C, PRR14L, AC008074.1,
TET2, FAM229A, NLRP11, YBX1P8, RP11-668G10.2, RICTOR, ATXN2, EBLN2, MARF1, RIMKLBP1, UBN2, PHIP, PDC, RP1-130L23.1, MAMLD1, AC023283.1, MTND4LP22, MTND4P14, HNRNPA1P68, DNHD1, TSTD2, DNAJC19P1, MTRNR2L12, AC002984.2, BMS1P1,
RP11-322D14.1, RP11-334A14.2, LCOR, WDR19, RP11-393I2.2, HECTD4, GABRB2, SH3BP5, RP11-834C11.7, POM121C, USP42, RSL24D1P8, RP11-201O14.1, POGZ, RFKP1, PCLO, MTCO3P2, RPL36AP33, MTCYBP32, AC005077.8, LHFPL5, HIVEP2, PABPC1P3, BLOC1S6, PCM1,
NSRP1, RP11-419C5.2, MORF4L1P1, TAS2R15P, RP11-792A8.1, NSD3, RP3-406A7.5, MTRNR2L1, MT-ND4L, PDZK1P1, HMGB1P23, GPATCH2L, MARK3P3, LRCH3, HELZ, ZNF101P2, SIMC1, MTATP6P17, RP11-317F20.2, CNOT4, OR7E162P, RP11-667K14.8, RP11-383J24.2, NCBP3, PPIG,
MTND6P32, EMSY, C3orf49, RP4-744I24.4, HNRNPA1P76, ZNF462, SERBP1P3, RP11-640N20.5, WHAMM, AP004289.2, RBM26, BCOR, WAC, RP11-814E24.3, FAM193A, AC093826.1, SKINT1L, RP11-271K11.5, RP11-174N3.4, RP11-927P21.6, ZDHHC14, MTND5P15, OR7E117P, RPL31P20, RP11-775J23.2,
PBOV1, AC131263.1, VN1R17P, AL596220.1, AC024067.1, PER3, AC005086.2, MARK3, SOX5, PRSS48, RBM33, HSPE1P13, AGO2, CLCN6, CYP2T1P, RP11-511H9.3, CTB-159G17.3, MAPK6P3, ZNF326, OGA, ORC4, MTRNR2L10, ZNF774, RP13-1056D16.2, RP11-340C20.3,
LMOD2, GAPDHP49, RPS12P27, RP11-434C1.6, GS1-531I17.2, RP11-247I13.6, AC073333.1, RPL36AP48, RP11-551G24.2, CARINH, UBE2Q2P8, TNRC6B, KLF3P1, AP000687.1, XXBAC-B476C20.11, RP11-1023L17.1, AP000860.2, TIGIT, SMG1P1, MTATP6P19, RP5-926E3.1, ATP6V0E1P2, RP11-1109M24.14, DST, AC007347.1

Transcription factor: SPEN (spen family transcriptional repressor)
